Organism: Homo sapiens
Source: miEAA, miRTarBase mature

microRNAs (24):
- hsa-miR-129-5p
- hsa-miR-26b-5p
- hsa-miR-3178
- hsa-miR-3191-3p
- hsa-miR-32-5p
- hsa-miR-34a-5p
- hsa-miR-361-3p
- hsa-miR-3679-3p
- hsa-miR-4286
- hsa-miR-4455
- hsa-miR-4639-3p
- hsa-miR-4694-5p
- hsa-miR-4707-3p
- hsa-miR-548e-5p
- hsa-miR-574-5p
- hsa-miR-662
- hsa-miR-6731-5p
- hsa-miR-6746-5p
- hsa-miR-6777-3p
- hsa-miR-6805-5p
- hsa-miR-6846-5p
- hsa-miR-6848-5p
- hsa-miR-6867-5p
- hsa-miR-8085

microRNA set: TRAF3
